Organism: Rattus norvegicus
Source: Gene Ontology annotations
Aspect: molecular function
Evidence codes: IBA biological aspect of ancestor; IDA direct assay; IEA electronic annotation; ISO sequence orthology

Genes annotated directly (1):
- Rpia: enables, IDA PMID:2843500; IDA PMID:3079759; IEA; IBA; 1 more

GO term: ribose-5-phosphate isomerase activity
Catalysis of the reaction: aldehydo-D-ribose 5-phosphate = D-ribulose 5-phosphate.
Identifier: GO:0004751
Synonyms: 5-phosphoribose isomerase activity; D-ribose 5-phosphate isomerase activity; D-ribose-5-phosphate aldose-ketose-isomerase activity; D-ribose-5-phosphate ketol-isomerase activity; pentose phosphate isomerase (PPI); phosphopentoseisomerase activity
Parent terms: is a intramolecular oxidoreductase activity, interconverting aldoses and ketoses
